Organism: Homo sapiens
Source: miEAA, miRTarBase mature

microRNAs (32):
- hsa-miR-5586-3p
- hsa-miR-4797-5p
- hsa-miR-548ac
- hsa-miR-548aq-3p
- hsa-miR-3675-3p
- hsa-miR-26b-5p
- hsa-miR-548s
- hsa-miR-3190-5p
- hsa-miR-548bb-3p
- hsa-miR-6800-5p
- hsa-miR-759
- hsa-miR-548d-3p
- hsa-miR-4793-3p
- hsa-miR-766-3p
- hsa-miR-548z
- hsa-miR-542-3p
- hsa-miR-3135a
- hsa-miR-548j-3p
- hsa-miR-548am-3p
- hsa-miR-6720-5p
- hsa-miR-4684-5p
- hsa-miR-6512-3p
- hsa-miR-548x-3p
- hsa-miR-548h-3p
- hsa-miR-508-5p
- hsa-miR-548ae-3p
- hsa-miR-6771-3p
- hsa-miR-7703
- hsa-miR-3926
- hsa-miR-6849-3p
- hsa-miR-548ah-3p
- hsa-miR-548aj-3p

microRNA set: KIAA1324
